GO term: nitric-oxide synthase activity
Species: Canis lupus familiaris
Database: Gene Ontology annotations
Description: Catalysis of the reaction: L-arginine + n NADPH + n H+ + m O2 = citrulline + nitric oxide + n NADP+.
Identifier: GO:0004517
Synonyms: nitric oxide synthase activity
Parent terms: is a oxidoreductase activity, acting on paired donors, with incorporation or reduction of molecular oxygen, NAD(P)H as one donor, and incorporation of one atom of oxygen
Aspect: molecular function
Evidence codes: IBA biological aspect of ancestor; IEA electronic annotation; ISS sequence or structural similarity

Genes annotated directly (3):
- NOS2 (nitric oxide synthase 2): enables, IEA; IBA; ISS
- NOS3 (nitric oxide synthase 3): enables, IEA; ISS; IBA
- NOS1 (nitric oxide synthase 1): enables, IEA; IBA
